# protein sumoylation

Organism: Rattus norvegicus
Source: Gene Ontology annotations
Aspect: biological process
Evidence codes: IBA biological aspect of ancestor; IDA direct assay; IEA electronic annotation; ISO sequence orthology; ISS sequence or structural similarity

The process in which a SUMO protein (small ubiquitin-related modifier) is conjugated to a target protein via an isopeptide bond between the carboxy-terminus of SUMO with an epsilon-amino group of a lysine residue of the target protein.

Genes annotated directly (22):
- Bcl11a (BCL11 transcription factor A): involved in, ISO
- Cbx4 (chromobox 4): acts upstream of or within, ISO | involved in, IBA
- Cd2ap (CD2-associated protein): acts upstream of or within, ISO
- Eya1 (EYA transcriptional coactivator and phosphatase 1): involved in, ISO
- Nsmce2 (NSE2 SUMO ligase component of SMC5/6 complex): involved in, IBA; IEA
- Pias1 (protein inhibitor of activated STAT, 1): involved in, IBA; IEA; ISO
- Pias2 (protein inhibitor of activated STAT, 2): acts upstream of or within, ISO | involved in, ISS; IBA; IEA; ISO
- Pias3 (protein inhibitor of activated STAT, 3): acts upstream of or within, ISO | involved in, ISS; IBA; IEA
- Pias4 (protein inhibitor of activated STAT, 4): acts upstream of or within, ISO | involved in, IBA; IEA; ISO
- Rangap1 (RAN GTPase activating protein 1): involved in, ISO
- Sae1 (SUMO1 activating enzyme subunit 1): involved in, ISS; IBA; IEA; ISO
- Sumo1 (small ubiquitin-like modifier 1): acts upstream of or within, ISO | involved in, ISS; IBA; ISO
- Sumo2 (small ubiquitin-like modifier 2): acts upstream of or within, ISO | involved in, IDA PMID:19850744; IBA; IEA; ISO
- Sumo3 (small ubiquitin-like modifier 3): involved in, ISS; IBA; IEA
- Sumo4 (small ubiquitin-like modifier 4): involved in, IBA; IEA
- Trim28 (tripartite motif-containing 28): involved in, IBA; IEA; ISO
- Trpm4 (transient receptor potential cation channel, subfamily M, member 4): involved in, ISS; ISO
- Uba2 (ubiquitin-like modifier activating enzyme 2): involved in, IEA; IBA; ISO
- Ube2i (ubiquitin-conjugating enzyme E2I): involved in, IDA PMID:11812797; IBA; IEA; ISO
- Zfp451 (zinc finger protein 451): involved in, IBA; IEA; ISO
- Zmiz1 (zinc finger, MIZ-type containing 1): involved in, IBA
- Zmiz2 (zinc finger, MIZ-type containing 2): involved in, IBA

Genes annotated directly: involved in, IEA; ISO (7):
Egr2, Ifih1, LOC120095693, Ranbp2, Senp1, Stx1a, Topors

Identifier: GO:0016925
Synonyms: protein sumolation; small ubiquitin-related protein 1 conjugation; SUMO-protein conjugation; sumoylation
Parent terms: is a peptidyl-lysine modification; is a protein modification by small protein conjugation
